# positive regulation of epithelial cell proliferation involved in wound healing (GO:0060054)

Organism: Mus musculus
Source: miEAA, GO Annotations indirect mature

microRNAs (39):
mmu-miR-742-3p, mmu-miR-149-5p, mmu-miR-362-3p, mmu-miR-669j, mmu-miR-669i, mmu-miR-362-5p, mmu-miR-139-5p, mmu-miR-3113-5p, mmu-miR-1a-3p, mmu-miR-466f-3p, mmu-miR-466l-3p, mmu-miR-3089-5p, mmu-miR-340-5p, mmu-miR-694, mmu-miR-338-5p, mmu-miR-3082-5p, mmu-miR-5101, mmu-miR-511-3p, mmu-miR-669h-3p, mmu-miR-804, mmu-miR-126a-3p, mmu-miR-9-5p, mmu-miR-466o-3p, mmu-miR-186-5p, mmu-miR-675-3p,
mmu-miR-541-5p, mmu-miR-155-5p, mmu-miR-206-3p, mmu-miR-654-3p, mmu-miR-7b-5p, mmu-miR-448-3p, mmu-miR-329-3p, mmu-miR-466i-3p, mmu-miR-758-3p, mmu-miR-466m-3p, mmu-miR-136-5p, mmu-miR-124-3p, mmu-miR-669k-3p, mmu-miR-1195
